polar body
Mus musculus, Alliance of Genome Resources curated wild-type expression

Identifier: EMAPA:31859
Parent terms: part of conceptus
Child terms with annotated genes: first polar body (2); second polar body (15)
Aspect: anatomical structure

Genes expressed here (4):
- Slc6a4 (solute carrier family 6 (neurotransmitter transporter, serotonin), member 4): (TS03, immunohistochemistry) PMID:15858217
- Dppa3 (developmental pluripotency-associated 3): (TS01, immunohistochemistry) PMID:11900980
- Crebrf (CREB3 regulatory factor): (TS01, immunohistochemistry) PMID:23400243
- Eif4e (eukaryotic translation initiation factor 4E): (TS01, immunohistochemistry) PMID:34013332

Further genes annotated to more specific terms (15):
Cttn, Pard6a, Cdh1, Npm2, H1f8, Stat3, Hspa9, Ric8a, Gnai2, Ldhc, Gpsm2, Itga6, Cacna1c, Gnai1, Lep
